# Triangular face

Organism: Homo sapiens
Source: Enrichr library DisGeNET
Set type: genes associated with a disease
Resource: https://www.disgenet.org

Genes (86):
- MCTP2 (multiple C2 and transmembrane domain containing 2)
- POC1A (POC1 centriolar protein A)
- COL1A2 (collagen type I alpha 2 chain)
- OBSL1 (obscurin like cytoskeletal adaptor 1)
- H19 (H19 imprinted maternally expressed transcript)
- BSCL2 (BSCL2 lipid droplet biogenesis associated, seipin)
- SRCAP (Snf2 related CREBBP activator protein)
- SMARCA2 (SWI/SNF related BAF chromatin remodeling complex subunit ATPase 2)
- SOS2 (SOS Ras/Rho guanine nucleotide exchange factor 2)
- TNNI2 (troponin I2, fast skeletal type)
- BUB3 (BUB3 mitotic checkpoint protein)
- TRIP13 (thyroid hormone receptor interactor 13)
- PEX14 (peroxisomal biogenesis factor 14)
- SERPINH1 (serpin family H member 1)
- BRAF (B-Raf proto-oncogene, serine/threonine kinase)
- FKBP10 (FKBP prolyl isomerase 10)
- MAFB (MAF bZIP transcription factor B)
- ZNF148 (zinc finger protein 148)
- MAP2K1 (mitogen-activated protein kinase kinase 1)
- PIK3R1 (phosphoinositide-3-kinase regulatory subunit 1)
- PTF1A (pancreas associated transcription factor 1a)
- RIT1 (Ras like without CAAX 1)
- FLCN (folliculin)
- ADGRG6 (adhesion G protein-coupled receptor G6)
- TALDO1 (transaldolase 1)
- SPRED1 (sprouty related EVH1 domain containing 1)
- PQBP1 (polyglutamine binding protein 1)
- MYH3 (myosin heavy chain 3)
- PEX13 (peroxisomal biogenesis factor 13)
- XRCC4 (X-ray repair cross complementing 4)
- TNNT3 (troponin T3, fast skeletal type)
- UNC80 (unc-80 subunit of NALCN channel complex)
- HERC1 (HECT and RLD domain containing E3 ubiquitin protein ligase family member 1)
- NECTIN1 (nectin cell adhesion molecule 1)
- KAT6B (lysine acetyltransferase 6B)
- KRAS (KRas proto-oncogene, GTPase)
- SPRTN (SprT-like N-terminal domain)
- LZTR1 (leucine zipper like post translational regulator 1)
- CEP57 (centrosomal protein 57)
- SOS1 (SOS Ras/Rac guanine nucleotide exchange factor 1)
- NOTCH2 (notch receptor 2)
- RPS6KA3 (ribosomal protein S6 kinase A3)
- EBF3 (EBF transcription factor 3)
- CBL (Cbl proto-oncogene)
- PTPN11 (protein tyrosine phosphatase non-receptor type 11)
- AGPAT2 (1-acylglycerol-3-phosphate O-acyltransferase 2)
- PYCR2 (pyrroline-5-carboxylate reductase 2)
- JAG1 (jagged canonical Notch ligand 1)
- NRAS (NRAS proto-oncogene, GTPase)
- IGF2 (insulin like growth factor 2)
- TRIM37 (tripartite motif containing 37)
- PLOD2 (procollagen-lysine,2-oxoglutarate 5-dioxygenase 2)
- RRAS (RAS related)
- PYCR1 (pyrroline-5-carboxylate reductase 1)
- MED13L (mediator complex subunit 13L)
- TRPS1 (transcriptional repressor GATA binding 1)
- PIEZO2 (piezo type mechanosensitive ion channel component 2)
- EIF2AK3 (eukaryotic translation initiation factor 2 alpha kinase 3)
- BUB1B (BUB1 mitotic checkpoint serine/threonine kinase B)
- CUL7 (cullin 7)
- ANKRD11 (ankyrin repeat domain 11)
- BMP1 (bone morphogenetic protein 1)
- MVK (mevalonate kinase)
- KCNJ2 (potassium inwardly rectifying channel subfamily J member 2)
- BUB1 (BUB1 mitotic checkpoint serine/threonine kinase)
- TPM2 (tropomyosin 2)
- ABCC8 (ATP binding cassette subfamily C member 8)
- PEX19 (peroxisomal biogenesis factor 19)
- KCNJ1 (potassium inwardly rectifying channel subfamily J member 1)
- RAI1 (retinoic acid induced 1)
- COL1A1 (collagen type I alpha 1 chain)
- ARX (aristaless related homeobox)
- IFITM5 (interferon induced transmembrane protein 5)
- CDC6 (cell division cycle 6)
- ALDH18A1 (aldehyde dehydrogenase 18 family member A1)
- A2ML1 (alpha-2-macroglobulin like 1)
- GBA1 (glucosylceramidase beta 1)
- NALCN (sodium leak channel, non-selective)
- ORC6 (origin recognition complex subunit 6)
- RASA2 (RAS p21 protein activator 2)
- RAF1 (Raf-1 proto-oncogene, serine/threonine kinase)
- TRMT5 (tRNA methyltransferase 5)
- SYNGAP1 (synaptic Ras GTPase activating protein 1)
- CCDC8 (coiled-coil domain containing 8 subunit of 3M complex)
- SEC24D (SEC24 homolog D, COPII component)
- MYCN (MYCN proto-oncogene, bHLH transcription factor)
